Disease: hypoinsulinemic hypoglycemia with hemihypertrophy
Species: Xenopus tropicalis
Database: Alliance of Genome Resources disease annotations
Description: An inherited metabolic disorder characterized by neonatal macrosomia, asymmetrical overgrowth, and recurrent, severe hypoinsulinemic hypoglycemia in infancy that has material basis in heterozygous activating mutation in the AKT2 gene on chromosome 19q13.2.
Identifier: DOID:0112263
Synonyms: HIHGHH; hypoinsulinemic hypoglycemia and body hemihypertrophy; HYPOINSULINEMIC HYPOGLYCEMIA AND HEMIHYPERTROPHY
Parent terms: is a autosomal dominant disease; is a Facial Hemihypertrophy; is a hypoglycemia
Evidence codes: IEA electronic annotation

Associated genes (1):
- akt2 (v-akt murine thymoma viral oncogene homolog 2): implicated via orthology, IEA based on AKT2 (Hsa)
